Transcription factor: ZNF135 (zinc finger protein 135)
Species: Homo sapiens
Database: ChEA3 tissue library, adipose
Content: genes co-expressed with the factor in samples of this tissue

Co-expressed genes (300):
RNF214 COPS7B SPIN2A R3HDM1 SCAND2P SAP130 IFT54 ZNF875 NUP214 MRNIP XRCC1 RP11-325O24.5 SLC24A2 PPFIBP2 EPB41L4A TTC23 PPP1R3E NCOA6 PARP6 ACP6 LAS1L ZNF7 IWS1 CYP4V2 HYPK
FAM47E SLC4A1AP RP11-157G21.2 ZNF789 MPHOSPH8 ADCY1 SEPTIN7P2 PABIR3 BLOC1S6 PTPN3 RILPL1 PHF21A MDH1B NHSL2 SETD4 WNK3 GFOD2 ABCC9 STXBP1 DCAF5 NRIP2 POGZ TERF2 ZNF677 LRRC27
RP11-468E2.4 DZANK1 ZFP14 CECR2 ZNF554 STX18 ZC3H14 DBF4B ZKSCAN3 EP400P1 RP11-286N22.8 NHS ARHGEF9 CALCOCO1 AFF3 SYNRG SRRM1 IGSF10 TBC1D8B YLPM1 NSRP1 PHACTR4 ADAMTSL3 GPATCH8 PRDM2
TBP ADCYAP1R1 CNOT10 ERC1 SLC48A1 PACRGL RIMS3 RPAIN ANKHD1-EIF4EBP3 ABI2 AC008074.1 ZC3H13 GMEB1 TMEM45A HDAC8 CEP112 KIAA1328 CMSS1 MLLT10 LRTOMT CLNK ASTN2 PTGR2 CBFA2T2 AL023875.1
LUC7L MIPOL1 RBM34 RBM28 DNAAF11 WFDC1 GAB2 ZNF225 FAM241A GOLGA1 APOD RBM25 ZNF530 GOLGA8R CCDC158 ZNF605 MPHOSPH10 ZNF343 CFAP92 HEMK1 ZFPM2 MAP7D3 RPH3A SPEF2 ATXN3
AK7 MORC4 PPFIA2 SEC24B TAF8 GABPB2 PRPF3 OCLM KPNA5 GSTM2 LOXHD1 MAML3 ZNF396 OSBPL2 SCAPER ZNF347 ZNF431 TSEN2 GATAD2B TMEM116 ZNF134 ADGRF2P YPEL1 CFAP54 PCSK5
RPAP2 SNAP29 ABHD1 BRINP2 SCAF4 CUBN TMEM40 NBR2 FSIP2 ORC4 SULT1B1 ATF7 USP48 EYA4 PTK2 SCN4A AK9 ZNF665 CCDC159 PRR3 NUPR1 CYSLTR1 FAM228B ELMO1 NANOS1
SF3B2 PCM1 BEND7 KIAA1217 FAM161A NFYC MTRNR2L11 PSG2 RP11-309L24.6 FAR2P1 ZNF585B ATP9B ZNF713 WSCD1 LRRK1 ZSCAN30 OPHN1 OR4A14P SMYD4 AGFG2 C2CD3 DNAL1 SLCO1A2 NCBP3 NUP107
MTND5P7 LTO1 ABRAXAS1 PAXIP1 MTCO1P1 ZNF791 DDX46 RNFT2 PCDHAC1 MBD4 ANKRD36BP2 ZNF660 ZNF583 ZNF549 MPI PER3 KCNB1 RUNX1T1 RASEF CAPN6 TCEANC2 GPR82 MAPDA DCDC1 LDLRAD2
THRAP3 RP11-1217F2.9 DCUN1D2 KANSL3 UTS2B AC090094.1 C4orf36 ZNF519 OLA1P3 SIN3A SPDYE3 CLIP1 MCM9 ZNF737 TBX15 RP11-619A10.1 BRAP CSNK2A2 SECISBP2 GTF2IP12 EYA3 NGLY1 ANKRD36B CNOT4 SPC25
MTND5P19 FTO RP11-153M7.3 AC110926.4 GSG1 DYNC2I1 TENT4A KCNQ4 CFAP70 USP13 PNN SOX5 DCX ZNF793 KMT2A AC012513.4 ODF2L FMNL3 CASC3 KATNAL2 ARK2C FBXL20 CEP95 PGM5P2 MED12
GARNL3 RP11-244H3.4 SDR42E1 SLC2A11 FRK OGG1 SP2 CYP2B7P HHLA2 GOLGB1 CWF19L2 RERE TMEM182 CCDC125 TMC7 AF111168.1 CLASP1 ENOSF1 OR7E94P ZNF620 CASP10 RSPH10B RP11-274B21.2 ANKRD13C-DT KAT6B
